Organism: Homo sapiens
Source: miEAA, miRPathDB GO Molecular function mature

microRNAs (3):
hsa-miR-206, hsa-miR-4700-3p, hsa-miR-4774-3p

microRNA set: cytoskeletal adaptor activity
